Organism: Dictyostelium discoideum
Source: Gene Ontology annotations
Aspect: molecular function
Evidence codes: IBA biological aspect of ancestor; ISS sequence or structural similarity

Genes annotated directly (4):
- alg11 (hypothetical protein): enables, ISS
- alg9: enables, IBA
- pigB: enables, IBA
- smp3 (hypothetical protein): enables, IBA

GO term: alpha-1,2-mannosyltransferase activity
Catalysis of the transfer of a mannose residue to an oligosaccharide, forming an alpha-(1->2) linkage.
Identifier: GO:0000026
Parent terms: is a mannosyltransferase activity
Child terms with annotated genes: GDP-Man:Man(3)GlcNAc(2)-PP-Dol alpha-1,2-mannosyltransferase activity (1)
